# M14.25

Organism: Homo sapiens
Source: BloodGen3 blood transcription modules
Method: co-expression across 16 blood transcriptome conditions

Genes (22):
- ALG3 (ALG3 alpha-1,3- mannosyltransferase)
- CD81 (CD81 molecule)
- CENPB (centromere protein B)
- DGCR6 (DiGeorge syndrome critical region gene 6)
- DPP7 (dipeptidyl peptidase 7)
- FASN (fatty acid synthase)
- FKBP2 (FKBP prolyl isomerase 2)
- GNL1 (G protein nucleolar 1)
- HSD17B10 (hydroxysteroid 17-beta dehydrogenase 10)
- IL12RB1 (interleukin 12 receptor subunit beta 1)
- ITPA (inosine triphosphatase)
- KRTCAP2 (keratinocyte associated protein 2)
- LOC391811
- MRPS12 (mitochondrial ribosomal protein S12)
- NSDHL (NAD(P) dependent 3-beta-hydroxysteroid dehydrogenase NSDHL)
- PDXP (pyridoxal phosphatase)
- PPM1G (protein phosphatase, Mg2+/Mn2+ dependent 1G)
- RITA1 (RBPJ interacting and tubulin associated 1)
- TMED3 (transmembrane p24 trafficking protein 3)
- TMEM141 (transmembrane protein 141)
- YIF1A (Yip1 interacting factor homolog A, membrane trafficking protein)
- ZNF668 (zinc finger protein 668)

Module aggregate: A2
